Organism: Xenopus tropicalis
Source: Alliance of Genome Resources disease annotations
Evidence codes: IEA electronic annotation

Associated genes (1):
- klhl41 (kelch like family member 41): implicated via orthology, IEA based on KLHL41 (Hsa)

Disease: nemaline myopathy 9
A nemaline myopathy characterized by onset in early infancy of muscle weakness with variable severity that has material basis in homozygous or compound heterozygous mutation in the KLHL41 gene on chromosome 2q31.
Identifier: DOID:0110929
Synonyms: NEM9
Parent terms: is a autosomal recessive disease; is a nemaline myopathy
